cyclin-dependent protein serine/threonine kinase activity
Homo sapiens, miEAA, miRPathDB GO Molecular function mature

microRNAs (60):
hsa-let-7a-5p, hsa-let-7b-5p, hsa-let-7c-5p, hsa-let-7i-3p, hsa-miR-1-5p, hsa-miR-103a-3p, hsa-miR-133b, hsa-miR-135a-5p, hsa-miR-138-5p, hsa-miR-145-5p, hsa-miR-152-3p, hsa-miR-155-5p, hsa-miR-15a-5p, hsa-miR-15b-5p, hsa-miR-16-5p, hsa-miR-181a-5p, hsa-miR-191-5p, hsa-miR-193b-3p, hsa-miR-195-5p, hsa-miR-196a-5p, hsa-miR-198, hsa-miR-200a-3p, hsa-miR-200c-3p, hsa-miR-203a-5p, hsa-miR-205-5p,
hsa-miR-206, hsa-miR-22-3p, hsa-miR-221-3p, hsa-miR-222-3p, hsa-miR-26b-5p, hsa-miR-29a-3p, hsa-miR-29b-3p, hsa-miR-302a-3p, hsa-miR-31-5p, hsa-miR-34a-5p, hsa-miR-424-5p, hsa-miR-4278, hsa-miR-429, hsa-miR-449a, hsa-miR-4505, hsa-miR-451a, hsa-miR-4750-3p, hsa-miR-493-5p, hsa-miR-494-3p, hsa-miR-497-5p, hsa-miR-503-5p, hsa-miR-519a-3p, hsa-miR-519b-3p, hsa-miR-519c-3p, hsa-miR-574-3p,
hsa-miR-5787, hsa-miR-582-5p, hsa-miR-6132, hsa-miR-6765-5p, hsa-miR-6836-5p, hsa-miR-708-5p, hsa-miR-877-5p, hsa-miR-92a-1-5p, hsa-miR-92a-3p, hsa-miR-95-3p
